Organism: Drosophila melanogaster
Source: Alliance of Genome Resources disease annotations
Evidence codes: IEA electronic annotation

Associated genes (2):
- Vps13D (Vacuolar protein sorting 13D): implicated via orthology, IEA based on VPS13D (Hsa) | implicated, CEC (P{TRiP.HMS01784}unspecified) PMID:37457002; CEA (P{TRiP.HMS01784}unspecified) PMID:29604224; CEA (Mi{ET1}Vps13D<MB01121>) PMID:29604224; 1 more
- Vps13 (Vacuolar protein sorting 13): implicated via orthology, IEA based on VPS13 (Sce)

Disease: autosomal recessive spinocerebellar ataxia 4
An autosomal recessive cerebellar ataxia characterized by ataxic gait with spasticity, hyperreflexia of the lower limbs, and mitochondrial defects that has material basis in homozygous or compound heterozygous mutation in the VPS13D gene on chromosome 1p36.22-p36.21.
Identifier: DOID:0111611
Synonyms: autosomal recessive cerebellar ataxia-saccadic intrusion syndrome; SCA24; SCAR4; SCASI; spinocerebellar ataxia 24; spinocerebellar ataxia with saccadic intrusions
Parent terms: is a autosomal recessive cerebellar ataxia
